WAY-275363
Homo sapiens, Probes & Drugs

Targets (4):
- PKM (pyruvate kinase M1/2): biochemical pActivity 4.8
- AMPC: biochemical pActivity 4.1
- PTPN11 (protein tyrosine phosphatase non-receptor type 11): biochemical pActivity 4.9
- ALDH1A1 (aldehyde dehydrogenase 1 family member A1): biochemical pActivity 4.65
